# CAY10753

Organism: Homo sapiens
Source: Probes & Drugs

Targets (4):
- PARP1 (poly(ADP-ribose) polymerase 1): inhibitor; biochemical pActivity 7.05; cellular pActivity 7.05
- PARP2 (poly(ADP-ribose) polymerase 2): inhibitor; biochemical pActivity 7.42; cellular pActivity 7.42
- TNKS (tankyrase): inhibitor; biochemical pActivity 8.21
- TNKS2 (tankyrase 2): inhibitor; biochemical pActivity 9.52
